# GOBP_MYD88_DEPENDENT_TOLL_LIKE_RECEPTOR_SIGNALING_PATHWAY

Organism: Mus musculus
Source: MSigDB 2026.2.Mm, GO biological process

MyD88-dependent toll-like receptor signaling pathway

Members (19):
- Ccdc134 (coiled-coil domain containing 134)
- Cd300a (CD300A molecule)
- Cd300lf (CD300 molecule like family member F)
- Hspd1 (heat shock protein 1 (chaperonin))
- Irf1 (interferon regulatory factor 1)
- Irf7 (interferon regulatory factor 7)
- Lrrfip2 (leucine rich repeat (in FLII) interacting protein 2)
- Myd88 (myeloid differentiation primary response gene 88)
- Reg3g (regenerating islet-derived 3 gamma)
- Smad6 (SMAD family member 6)
- Smurf1 (SMAD specific E3 ubiquitin protein ligase 1)
- Smurf2 (SMAD specific E3 ubiquitin protein ligase 2)
- Tgfb1 (transforming growth factor, beta 1)
- Tlr13 (toll-like receptor 13)
- Tlr2 (toll-like receptor 2)
- Tlr4 (toll-like receptor 4)
- Tlr6 (toll-like receptor 6)
- Tlr9 (toll-like receptor 9)
- Tnip1 (TNFAIP3 interacting protein 1)

Exact source: GO:0002755
